Relations of Homo sapiens CLIC6 in curated interaction databases, through Pathway Commons

CLIC6 interacts with ACTB (IntAct) [PMID 35914814]; ALDH5A1 (IntAct) [PMID 35914814]; ARG2 (IntAct) [PMID 35914814]; ATRX (IntAct) [PMID 35914814]; CLIC4 (IntAct/BioGRID) [PMID 26186194, 28514442, 33961781, 35914814]; CLIC5 (BioGRID) [PMID 33961781]; DRD2 (BioGRID/HPRD) [PMID 14499480]; DRD3 (BioGRID/HPRD) [PMID 14499480]; DRD4 (BioGRID/HPRD) [PMID 14499480]; EEF1A1 (IntAct) [PMID 35914814]; FCGR1A (IntAct) [PMID 35914814]; GFPT2 (IntAct) [PMID 35914814]; HUWE1 (IntAct) [PMID 35914814]; LGI1 (IntAct) [PMID 35914814]; MYO1E (IntAct) [PMID 35914814]; NFE2L2 (IntAct) [PMID 35914814]; NISCH (IntAct) [PMID 35914814]; OXR1 (IntAct) [PMID 35914814]; PGK1 (IntAct) [PMID 35914814]; PKM (IntAct) [PMID 35914814]; PPRC1 (IntAct) [PMID 35914814]; TAF12 (IntAct) [PMID 35914814]; TUBGCP5 (IntAct) [PMID 35914814]; UBE4A (IntAct) [PMID 35914814]; ZNF18 (IntAct) [PMID 35914814].
CLIC6 interacts with ZNF224 (IntAct) [PMID 35914814]; ZNF234 (IntAct) [PMID 35914814]; ZNF439 (IntAct) [PMID 35914814].